# Tfap4 (transcription factor AP4)

Organism: Mus musculus
Source: DoRothEA
Confidence scale: A (highest, curated) to E (lowest, predicted from motifs or co-expression)

Confidence C, negative mode of regulation (1):
Mdm2

Confidence C, positive mode of regulation (39):
Abtb2 Agpat3 Arhgef10l Atp2b2 Bcar1 Crtc1 Csnk1d Cyth1 Dennd1a Dennd3 Egfr Elapor1 Ell Etl4 Fgfr3 Gna12 Greb1 Hdac5 Jade2 Jup Krt8 Med15 Mical2 Myom1 Pemt
Penk Plekha7 Plekhg5 Plxna2 Prkcz Rgs3 Srgap3 Svil Synj2 Tbc1d2b Tiam2 Tpm4 Trio Zfp395
